overgrowth
Homo sapiens, Harmonizome dataset HPO Gene-Disease Associations

Excessive postnatal growth which may comprise increased weight, increased length, and/or increased head circumference. (Human Phenotype Ontology, HP_0001548)

Link: http://compbio.charite.de/hpoweb/showterm?id=HP:0001548
Set type: phenotype
Association: gene-phenotype associations by mapping disease genes to disease phenotypes
Measurement: association by data aggregation

Genes (14):
- CDKN1C (cyclin dependent kinase inhibitor 1C)
- EFEMP2 (EGF-like fibulin extracellular matrix protein 2)
- FAM20A (FAM20A golgi associated secretory pathway pseudokinase)
- FBN1 (fibrillin 1)
- H19 (H19 imprinted maternally expressed transcript)
- HRAS (HRas proto-oncogene, GTPase)
- HSPG2 (heparan sulfate proteoglycan 2)
- KCNQ1OT1 (KCNQ1 opposite strand/antisense transcript 1)
- KRAS (KRas proto-oncogene, GTPase)
- NF1 (neurofibromin 1)
- NFIX (nuclear factor I X)
- NSD1 (nuclear receptor binding SET domain protein 1)
- PIK3CA (phosphatidylinositol-4,5-bisphosphate 3-kinase catalytic subunit alpha)
- SOST (sclerostin)
